Organism: Homo sapiens
Source: Harmonizome dataset GeneSigDB Published Gene Signatures
Set type: PubMedID
Association: gene-PubMedID associations by PubMedID of publication reporting gene signature
Measurement: association by data aggregation

Genes (13):
CCL7 CRABP1 CSRP2 FBLN2 GADD45A IL33R INHBB MMP3 MSX2 NDN PERP PTX3 TGFBI

Gene set: 15834136-TableS2
Study: PMID:15834136
Link: http://genesigdb.org/genesigdb/signaturedetail.jsp?signatureId=15834136-TableS2
